Gene set: positive regulation of plasminogen activation
Species: Homo sapiens
Database: Harmonizome dataset GO Biological Process Annotations 2025
Description: Any process that increases the rate, frequency or extent of plasminogen activation. Plasminogen activation is the process in which plasminogen is processed to plasmin. (Gene Ontology, GO_0010756)
Link: http://amigo.geneontology.org/amigo/term/GO:0010756
Set type: biological process
Association: gene-biological process associations from curated gene annotations
Measurement: association by literature curation

Genes (8):
- S100A10 (S100 calcium binding protein A10)
- CLEC3B (C-type lectin domain family 3 member B)
- HPN (hepsin)
- ANXA2 (annexin A2)
- F12 (coagulation factor XII)
- ENO1 (enolase 1)
- MELTF (melanotransferrin)
- PLGRKT (plasminogen receptor with a C-terminal lysine)
